# hsa-miR-2277-5p

Organism: Homo sapiens
Source: Enrichr library TargetScan microRNA 2017
Set type: predicted targets of a microRNA
Resource: http://www.targetscan.org/

Genes (379):
JUN, CEBPB, KDM6B, EN1, RBPJL, KNDC1, CHD6, C1QL1, EHBP1L1, EXTL3, ASPHD2, NFIX, UQCC1, PSORS1C2, PRDM12, ENG, NCOR2, PCDHGA7, PCDHGB6, TMEM191C, OTP, SLC2A10, CASKIN1, TSPYL2, CRAMP1,
BICRA, PCDHGA1, PLVAP, LINC01465, PRKAR1B, CCM2, TGFB2, POU3F1, GNAZ, CKLF, C8orf82, POFUT2, PITX1, H1-10, HOXC5, MELTF, CTC1, ZNF503, SMU1, MICAL3, KLC2, NAXD, SSTR1, CALN1, C11orf87,
HSD17B1, KCNK12, CFAP44, PCDHGA11, TMEM191B, ABHD17A, ZNF740, MSC, GAS6, CMKLR1, GREM2, JADE2, RRP1, DUSP15, HDAC10, FAM53B, HSF4, ALDOA, DMPK, TP53I13, ASPNAT, SOST, PPP1R27, MMP25, ATP6V1B1,
TMEM121, CLDN4, NTNG2, MAST1, PNMA8B, TADA2B, TULP3, CNNM1, LRRC24, PCDHGA6, EMILIN1, CCDC92, BID, MARVELD1, AGER, RAB40C, H6PD, SPPL2B, PLXNA1, XRCC2, BARHL1, MKNK2, DNAJB2, SLC25A10, EEF1A2,
TTC22, IL17RE, BRSK2, NPTXR, WASF2, NEUROD2, STK11, BET1L, GATA5, UBE2J2, ASCL2, CCNP, HOXB13, CYS1, DAPK2, MCF2L, MRPL10, PAX2, HMX2, CPM, EIF3B, THOC5, FBXL19, SPRN, EXOSC6,
ONECUT2, SDF4, LHX1, RGS9BP, PCDHGA2, SOX11, NFIC, RCN3, TRMT5, ZXDC, B4GALT5, PCDHGA8, ZFP41, NXPH3, NPAS4, RNF166, ZFTA, ZNF516, PCDHGB5, BDH1, RFX1, JSRP1, SERPINE1, ATP2A3, PCDHGB1,
SCN1B, NEUROG3, IGDCC4, SCAF4, TP73, PNPLA2, PLA2G2F, PSMG3, UNKL, SEC16A, CLDN3, GRAMD1B, SPAG9, SEPTIN6, DEGS2, ARL4C, PCDHGA9, TREML2, IRX4, NSMF, TSPAN33, PCDHGA3, PODXL2, NRN1, CITED4,
SHF, CAMTA2, KLRG1, NEURL4, PCDHGC5, CASZ1, ATP11A, USP2, UMODL1, WIPF3, CNGB1, SH3PXD2A, LDOC1, H2AX, FOXQ1, CFAP65, DOC2A, C11orf96, ZIC4, TNFRSF1B, ATP8A2, SIX5, P2RY11, TRAF7, RTF1,
TTBK1, ADRB1, NKAIN1, BARX1, PTGES2, TAFA5, PCBP3, BGN, STIM2, FAM219A, HOXA3, FNBP1, RNF40, KLK9, TMEM151B, BEND4, SLC25A45, CACNA1C, SHOX, PLD3, KRT86, SP8, H2BC21, LTBP4, WWC3,
NYNRIN, CD24, SOX4, LASP1, DCAF5, CMYA5, LINC02897, NRL, GAS1, CDC42EP5, TFAP2A, SNPH, CAMKK1, CELF5, AVP, SOX12, ASCL4, TRIM54, CORO6, PCDHGC3, ARHGAP23, SLITRK1, TNKS, HNRNPC, ALPP,
PRRC2B, FMNL1, GIT2, NNAT, SFMBT2, DPF1, LRRC1, MUC5B, IKZF1, THAP3, TMEM139, C1QTNF4, ACAP1, MCF2L2, RPS6KB2, OGFOD3, ENGASE, AMOTL1, FGF18, GPRIN1, ICA1L, RAB35, SCRT2, ATAD3C, VGF,
ZBTB12, CEBPG, MAFG, CACNA1A, FOXE1, HOXB2, ZYX, FAM110B, ZNF512B, LMTK2, SH3RF3, UNC93B1, RUNX1, CELSR2, C10orf55, KSR2, PICK1, SETD1B, HCN2, MMP15, SIM2, DLGAP2, IL32, SOX1, MNX1,
AGRN, PCDHGA12, LPO, TTLL10, PIP5KL1, KCNQ4, CPLX1, SLC12A5, APOE, IMPG2, GSTZ1, SZT2, PRKX, NMNAT2, PCDHGB3, TBXA2R, SPATC1L, SEPTIN1, LHX5, SLC43A2, LY9, CLYBL, CHMP6, HOXB6, CREBBP,
PCDHGA10, GPR132, TOR1AIP1, TRAPPC2L, DIO3, NKX3-2, PCDHGB2, PPAN-P2RY11, DMWD, PCDHGA5, CIDEC, SOBP, SCRT1, SPTB, TMUB1, TAPBP, DOT1L, JUND, PLXND1, PCDHGB7, ANAPC2, PCDHGC4, SHISA6, GPR153, TOR1B,
CYB5R3, PCDHGA4, AP3D1, HAND1, FBXL16, TTC36, CABLES2, TEKT4P2, TULP1, PCDHGB4, EHD1, ATG9B, SLCO4A1, HDGFL1, GLTPD2, TLX3, TBP, ARX, SLC9A3, LRRC45, DNAL1, MXD1, AZIN2, SLC12A6, AGAP3,
FLT4, HS6ST1, KY, OTX1
